Disease: mitochondrial complex V (ATP synthase) deficiency nuclear type 4B
Species: Xenopus laevis
Database: Alliance of Genome Resources disease annotations
Description: A mitochondrial complex V (ATP synthase) deficiency nuclear type 4 characterized by onset at birth of horizontal and vertical nystagmus, abnormal primitive reflexes, and tonus dysregulation, followed by fatal encephalopathy that has material basis in autosomal recessive inheritance.
Identifier: DOID:0070462
Synonyms: MC5DN4B; mitochondrial complex V (ATP synthase) deficiency, nuclear type 4B, encephalopathic type
Parent terms: is a autosomal recessive disease; is a mitochondrial complex V (ATP synthase) deficiency nuclear type 4
Evidence codes: IEA electronic annotation

Associated genes (2):
- atp5f1a.L (ATP synthase F1 subunit alpha L homeolog): implicated via orthology, IEA based on ATP5F1A (Hsa)
- atp5f1a.S (ATP synthase F1 subunit alpha S homeolog): implicated via orthology, IEA based on ATP5F1A (Hsa)
